GO term: U2 snRNP binding
Species: Sus scrofa
Database: Gene Ontology annotations
Description: Binding to a U2 small nuclear ribonucleoprotein particle.
Identifier: GO:1990447
Parent terms: is a snRNP binding
Aspect: molecular function
Evidence codes: IEA electronic annotation

Genes annotated directly (1):
- STRAP (serine/threonine kinase receptor associated protein): enables, IEA
